Organism: Homo sapiens
Source: Harmonizome dataset GO Cellular Component Annotations 2015
Set type: cellular component

Genes (233):
ABCA1, ABCG1, ACE, ACP1, ADA, ADGRA3, ADGRE1, ALCAM, AMOT, ANO1, ANPEP, ANTXR2, ANXA5, AQP4, ASPSCR1, ASTN1, ATP6AP2, B2M, B4GALT1, BCAM, BIRC2, BMPR1A, BTLA, CABP1, CACNB4,
CALR, CCR1, CCR4, CCR5, CCR7, CD19, CD2, CD22, CD226, CD244, CD27, CD274, CD276, CD28, CD33, CD34, CD36, CD3E, CD4, CD40, CD40LG, CD44, CD5, CD69, CD74,
CD79A, CD79B, CD80, CD83, CD86, CD8A, CD8B, CD9, CDH1, CDH13, CHMP4A, CHMP4B, CHRNA4, CHRNB2, CHUK, CLCN3, CLPTM1, CR2, CTLA4, CTSV, CXCL10, CXCL12, CXCL9, CXCR3, CXCR4,
CXCR5, DIABLO, DLG1, DLK1, DNAJA1, DSG1, ECE1, ENG, ENOX2, ENPEP, EPHA5, FAS, FASLG, FCER1A, FCER1G, FCER2, FCGR3A, FCRL6, FGA, FGB, FGF8, FGFR3, FGG, FLT3, G6PD,
GEM, GFRA3, GLRA1, GM2A, GNB1L, GPC4, GPIHBP1, GSR, GYPA, HEG1, HFE, HTRA2, ICAM1, ICOS, IFNG, IKBKB, IL12RB1, IL12RB2, IL13, IL17A, IL2RA, IL2RB, IL2RG, IL33R, IL4,
IL6, IL6ST, IL7R, ITGA1, ITGA2, ITGA2B, ITGA3, ITGA4, ITGA5, ITGA6, ITGAE, ITGAL, ITGAM, ITGAV, ITGB1, ITGB6, JUP, KCNJ3, KDR, KIT, KLRD1, L1CAM, LAG3, LAMP1, LDLR,
LDLRAP1, LGALS3, LILRB1, LRRK2, MAP2K2, MCAM, MFGE8, MS4A1, MS4A2, MUC17, NCAM1, NLGN1, NRCAM, P2RX1, P2RX7, P2RY12, PDCD1, PDGFRA, PDPN, PGM5, PKP4, PLET1, PTEN, PTP4A1, PTPN1,
PTPN22, PTPN3, PTPN4, PTPN7, PTPRC, RAB21, RAB5A, RBSN, RGS2, RNF31, ROBO4, RTN4RL1, RTN4RL2, S1PR1, SCNN1A, SCNN1B, SCNN1G, SCUBE1, SDC1, SELL, SELP, SEMA7A, SERPINA5, SHROOM4, SLAMF1,
SLC22A11, SLC2A4, STAB2, TAS2R16, TFRC, TGFBR2, TGFBR3, TH, THBS1, THY1, TLR2, TLR4, TMC1, TMEM123, TNF, TNFRSF11A, TNFRSF13B, TNFRSF13C, TNFRSF14, TNFRSF18, TNFRSF4, TNFRSF9, TNFSF13, TRAF2, TRAF3,
TRAF5, TRAF6, TRPM8, UMODL1, VCAM1, VSIR, VTCN1, VWF

Gene list: side of membrane
A cellular component consisting of one leaflet of a membrane bilayer and any proteins embedded or anchored in it or attached to its surface. (Gene Ontology, GO_0098552)
Link: http://amigo.geneontology.org/amigo/term/GO:0098552
